ZNF268 (zinc finger protein 268)
Homo sapiens, DoRothEA, low-confidence levels D and E

Confidence scale: A (highest, curated) to E (lowest, predicted from motifs or co-expression)

Confidence E, negative mode of regulation (306):
GABPB2 ALKBH8 TOGARAM1 ORC5 WDR35 MGA LARP7 PLRG1 SLC35A5 ASH2L SMARCAD1 TERF1 ZNF772 ZNF347 ERLIN2 MCM4 TMEM14B SCLT1 ZCCHC4 ARB2A RBM43 ZNF585B STEEP1 ZNF658 GUF1
GOSR1 SLC35A3 PRKAG1 ERMARD USP51 TOR1AIP1 LANCL1 TRAPPC11 API5 GDAP1 FERRY3 PARP11 TRUB1 ALKBH3 FAM120B MBIP CDC23 ZNF790 VIRMA CNOT7 METTL14 C12orf43 TAF9B ZNF813 NOL9
TMEM184C ZNF311 IPO8 THUMPD3 ZNF33A LSM5 NUP37 TASP1 MCPH1 RAD17 MICU2 ZNF350 SLC30A9 POT1 FANCM SUCO CHM KRIT1 ZSCAN12 ZNF135 MIS18A AGGF1 ZNF75A TUBGCP5 NSUN3
LANCL2 TIGD2 FCF1 ZNF527 NUCKS1 PEX3 CARF ZNF572 ZNF641 VPS41 IFT56 DTD2 MTERF1 USP16 ZNF544 TASOR ZNF502 XPO4 ZNF507 PHKB IFT88 TBCEL TMEM209 PGGT1B NRDE2
FAM218A ZIK1 POC5 TRAPPC13 WDR17 RFC5 METTL15 CFAP418 ZNF549 DHFR2 PYROXD1 TSN TRMT5 PIGB NDUFB5 ZNF432 KIN STAMBP PUS7L DHX57 ZNF583 KRR1 ATMIN TRAPPC6B LRRC40
BORCS7 EEF1AKMT2 LYRM7 SAAL1 KIF20B PPIP5K2 ZNF501 ORC3 YAE1 ZWILCH TMEM128 NUDT21 ZNF140 TCTN3 ZNF304 UTP23 LYRM2 ZC3H13 ZFP3 ZNF41 GCFC2 KLHL20 YTHDF3 ICE2 ESCO1
ZNF682 ELMOD2 ZNF606 ZNF441 TMEM267 KMT5B ZNF660 KCTD18 ZNF16 ZNF287 ZNF226 SLC39A9 SKA2 ZNF429 SRSF8 ZNF433 ZNF180 AQR PIK3R4 PHAX SYNJ2BP TMEM232 PACRGL POLR3F TMEM67
ASF1A DYNC2LI1 PCBD2 ZNF551 CCNJ ZNF45 ZNF829 THUMPD1 FAIM IMPACT ZNF260 EDRF1 ZZZ3 GOPC ZNF569 ZNF229 HMGN2 POLI LRRCC1 EIF2B1 ZNF14 CCDC25 GPALPP1 RRN3 METTL16
ALG14 BLZF1 KLHL27 THAP6 GPATCH2 NUP155 ZNF470 NDUFA5 IRAK1BP1 RABL3 ZNF596 MAP9 INTS14 DMXL1 SMIM15 MBLAC2 TSEN2 COQ7 ZNF883 UTP14C ZNF134 TMEM168 GTF2H3 CCDC90B ZDHHC6
NHLRC3 RBM45 DNAJB14 TSNAX FECH ZNF37A IFT70A OCIAD1 MTX3 CUL5 LYPLAL1 GTPBP10 CDC40 AASDHPPT ZKSCAN2 NVL ZNF43 TSPYL1 TLK1 RPP30 ZNF627 NBN QTRT2 HMGN5 SEPSECS
TFCP2 ZNF10 POLR1F ZNF197 SMARCE1 NUP133 PCNX4 SLC30A5 PMS1 VPS4B ZC3H4 C17orf75 ANGEL2 MFSD8 ERCC8 ERCC6L2 AP4S1 UPRT ZNF85 PPWD1 PAX6 ZNF426 HELQ KCNIP4 FKTN
KIAA1143 IMMP1L TGS1 CAAP1 ELAC1 DBT DMAC2L ZNF701 SREK1IP1 BRCC3 TATDN3 BBS4 APPBP2 LRRC49 COMMD2 ETAA1 ZNF626 ZNF510 ERCC4 IFT38 IFT80 TRAM1L1 ASTE1 NKAPD1 GOLGA1
ZNF225 RELCH ZSCAN25 LZTFL1 ZNF611 MTIF2
